Organism: Homo sapiens
Source: Human Phenotype Ontology gene annotations

Genes with this phenotype in their diseases (6):
- AIP (AHR interacting HSP90 co-chaperone): Prolactinoma (ORPHA:2965, frequent)
- CDH23 (cadherin related 23): TSH-secreting pituitary adenoma (ORPHA:91347, frequent); Prolactinoma (ORPHA:2965, frequent)
- MEN1 (menin 1): Prolactinoma (ORPHA:2965, frequent)
- NFKB2 (nuclear factor kappa B subunit 2): Deficiency in anterior pituitary function-variable immunodeficiency syndrome (ORPHA:293978, very frequent)
- RBM28 (RNA binding motif protein 28): ANE syndrome (ORPHA:157954, frequent)
- TBX19 (T-box transcription factor 19): Congenital isolated ACTH deficiency (ORPHA:199296, obligate)

Phenotype: Adrenocorticotropin deficient adrenal insufficiency
Adrenal insufficiency secondary to a defect in ACTH production.
Identifier: HP:0011735
Synonyms: ACTH deficient adrenal insufficiency
Parent terms: is a Central adrenal insufficiency
